Gene list: lateral terminal nucleus of the accessory optic tract, lateral part
Species: Mus musculus
Database: Enrichr library Allen Brain Atlas
Set type: genes expressed above or below the brain average in a brain structure
Resource: http://www.brain-map.org/

Up-regulated or higher (301):
Aass, Abcc4, Abcc8, Ace2, Adcy7, Adgrf5, Adra2b, Agxt2, Anapc16, Bnc1, Atl2, Atm, Atp2c1, Bcas1, Bptf, Btc, Btn2a2, Bzw1, C12ORF57, C12ORF73, C19ORF45, C1ORF106, C1ORF52, C2cd4c, Carmil1,
Ccbe1, Ccdc17, Ccdc28b, Cd3d, Cdc40, Cdc45, Cdh19, Cdh5, Cel, Cep57l1, Cfh, Chordc1, Ciita, Clec10a, Clp1, Clvs2, Cnot3, Cnot6, Col1a1, Col1a2, Col4a6, Colec12, Cp, Crlf1, Csf2ra,
Ctsf, Cxcl5, Cxxc1, Cyp7b1, Dbndd2, Ddb2, Ddx4, Dgka, Dkk1, Dok2, Dpy19l2, Dsg4, Dsp, Dusp18, Dydc1, Egfl7, Ehd1, Elmo2, Elp2, Epha7, Ephx3, Eya4, Ezh1, Faf2, Fam174a,
Fbxo24, Fbxo25, Fcgr2b, Fcgrt, Ffar3, Fhit, Fignl1, Fkbp5, Fuca1, Fyco1, Garin5b, Gbp6, Gdf15, Gfap, Ggn, Gjb6, Glis3, Gpc4, Gpn1, Grxcr1, Gys2, Has1, Heca, Hephl1, Hes3,
Higd1c, Hpn, Hs1bp3, Htatsf1, Htr4, Ikzf4, Il10, Il1rap, Invs, Ippk, Iqgap2, Irag1, Itpka, Kif26b, Kif6, Klrg2, Krt5, Krtdap, Laptm5, Lct, Lgals4, Lrig3, Lrrc69, Lrrtm4, Ly86,
Lztr1, Mad2l1, Map7d3, Mcm6, Mcoln1, Med17, Mettl15, Mnt, Mos, Morn2, Mrc1, Msr1, Mustn1, Mvp, Myl9, Myoc, Myom1, Naglu, Nags, Ndufs3, Nell1, Neurod4, Nid1, Nod2, Nop2,
Notch3, Nr3c2, Nsa2, Nsf, Nsun7, Ntf3, Ntng2, Nudt13, Nup93, Oplah, Or10a2, Or10c1, Or14j1, Or4d5, Or4q3, Or51a7, Or52i2, Or5ar1, OR8H1, Otop3, P4hb, Pabir2, Pabpc5, Palld, Pax3,
Pcgf6, Pds5a, Pfn4, Phex, Phldb2, Pias2, Pikfyve, Pitx2, Pkia, Ppp1r11, Ppp4r3b, Prdm5, Prkag3, Pros1, Prox1, Ptgds, Pygb, Rab33b, Ramp1, Rasip1, Rasl10a, Rbl2, Rbpms, Reep2, Retsat,
Rhbdl2, Rnase11, Rnase12, Rnase9, Rnf141, Rnf8, Rpl18a, Rprd1a, Rras2, Rrp15, Ryr3, Sbf1, Sec24d, Selenbp1, Sema3f, Senp2, Serpinh1, Serpini2, Sestd1, Sf3a3, Sftpd, Sh3bp5, Sh3gl1, She, Shmt2,
Sipa1l3, Slc10a6, Slc13a3, Slc22a13, Slc26a1, Slc29a1, Slc29a4, Slc39a6, Slc4a7, Slc66a2, Slc6a13, Slc6a20b, Slc7a11, Slco4c1, Slf2, Slitrk3, Slitrk6, Smarcd2, Snx4, Sp1, Sparc, Spata25, Spink5, Spint4, Spo11,
Srek1, St18, Stk33, Ston1, Stxbp6, Sycp3, Syde1, Tab2, Tanc1, TAS2R1, Tbc1d22a, Tcf12, Tcf7l2, Tdo2, Tgfbr2, Tifa, Tmem41a, Tmprss3, Tnf, Tnfaip6, Tnfrsf18, Togaram1, Trim55, Tspan8, Tspo2,
Ttc13, Ttll10, Ttpa, Unc45b, Usp4, Vamp5, Vav1, Vcam1, Vps18, Vps45, Vtn, Vwf, Wipi1, Ybey, Zbtb17, Zbtb20, Zbtb6, Zdhhc12, Zfp512b, Zfp689, Zfpm2, ZNF362, ZNF449, ZNF558, ZNF606,
ZNF726

Down-regulated or lower (300):
Abcb4, Abhd2, Acacb, Acads, Acbd4, Accs, Adamtsl2, Adm, Prg3, Akr1d1, Alkbh1, Alpk2, Alppl2, Anapc13, Ankrd13d, Ankrd28, Anks3, Ap3s2, Apcs, Apoc2, Arl4a, Arl6, Atg12, Atg2a, Atic,
Rad54l, B3gnt7, B3gnt8, Barx2, Bbox1, Bcat2, Bcorl1, Bid, Birc5, Bpi, Bpnt2, Bsdc1, Btk, Bysl, C15ORF26, C15ORF57, C17ORF80, C1ORF74, C22ORF23, Cables1, Cask, Cbln4, Ccdc180, Ccdc83, Ccn4,
Cd1d1, Cd320, Cd79a, Cdc34, Cdca7, Cept1, Cfap68, Chst10, Cish, Clcc1, Clybl, Cmpk1, Cnr2, Cox4i2, Cpne2, Cripto, Cryba4, Cspp1, Ctss, Cul5, Cxcl16, Cyb5rl, Cyp17a1, Cyp24a1, D2hgdh,
Dcaf10, Dhh, Dlx1, Dnajb4, Drc10, Edem1, Efhd2, Efna5, Egln3, Ehd2, Eif2b4, Elp3, Enox2, Entpd5, Epm2a, Erap1, Evi2b, Evx1, Exosc4, Fabp3, Fabp5, Fads3, Fbxl19, Fdft1, Fosl1,
Frg1, Frmpd4, Gal, Galnt1, Galnt4, Gas2l1, Gask1a, Gfi1b, Gimap4, Golga5, Gpr6, Gpr82, Gprin2, Grhl2, Gspt2, Gsta3, Gucy2c, H13, H2ac15, Hacd1, Haus4, Hdac4, Hlx, Hoxb1, Hsd17b10,
Ifit1, Ift74, Impa2, Inhba, Insl5, Insl6, Ints3, Ipo13, Ipo5, Iqcj, Itga2b, Katnal2, Kdm5d, Kif26a, Krt17, Krt18, Krt23, Krtcap2, Lair1, Lgals12, Lig1, Lin9, Lmx1b, LOC102288414, Lrrc63,
Lrrc8a, Lrrc8d, Lsm10, Lypd4, Maco1, Macrod2, Maob, Marco, Mcm3, Mcrs1, Med31, Mgmt, Mlf1, Mlxipl, Mpp4, Mrps23, Mthfr, Mtx2, Myh14, Nagk, Nanos2, Ncapg, Ndufa7, Nfatc1, Nit2,
Npb, Tec, Nsdhl, Nsmce1, Nsun6, Nudcd3, Nudt18, Odf2l, Osbpl1a, Pag1, Pard6g, Pcdha7, Pcdhga2, Pcgf1, Pcmtd1, Pcyt1b, Peli3, Pex11b, Pex5, Pigf, Pgrmc2, Phox2a, Pid1, Pir, Pla2g6,
Plaat1, Plcb3, Plk3, Pmepa1, Pnpla2, Pold2, Rbp7, Ppcs, Ppef2, Ppih, Ppp2r2b, Prkab1, Psen1, Ptgr2, Pyy, Rab22a, Rab3b, Rc3h1, Rcc1l, Retreg1, Rfxank, Rhbdf1, Riox2, Ros1, Rpp14,
Rpp21, Rps12, Rtl5, Scarb1, Scnn1g, Sema3a, Sh3bgrl3, Shmt1, Sirt4, Slc18a3, Slc25a31, Slc26a2, Slc33a1, Slc5a1, Slc5a7, Slc7a5, Slit2, Snrnp35, Snrpd2, Snx31, Spcs2, Sprr1a, Spryd4, Srbd1, Srxn1,
Ssh2, Ssr4, Stom, Stx17, Stxbp2, Syce1, Syt4, Tada2a, TAS2R41, Tbrg4, Tcp11l1, Tcta, Tex22, Tlx2, Tm6sf1, Tmem117, Tmem192, Tmem209, Tmem50a, Tmlhe, Tnk1, Tpp2, Traf5, Trappc5, Trhr,
Tspan15, Ttl, Tut1, Txn1, Txndc11, Ube2a, Ubxn7, Ufsp1, Uso1, Usp5, Utp18, Vdr, Veph1, Vpreb3, Vwa5a, Wee2, Whrn, Wwp2, Xcl1, Xpc, Zbtb24, Zdhhc5, Zfp879, Zmynd10, ZNF208
